Transcription factor: MITF (melanocyte inducing transcription factor)
Species: Homo sapiens
Database: ChEA3 tissue library, heart
Content: genes co-expressed with the factor in samples of this tissue

Co-expressed genes (300):
TBC1D4, PPP2R3A, FILIP1, ANK2, UNC45B, SORBS2, UBR3, NNT, VWA8, MEF2A, RRAGD, MYLK3, TARS3, PLCXD3, PAIP2B, MYOM1, AC013461.1, PDLIM5, RIC8B, PRKAA2, ESRRG, AKAP6, MTUS1, SPHKAP, ATE1,
ATP8A1, SETDB2, NEBL, PTGR3, USP46, NHLRC2, CCDC141, USP13, DLAT, PPP2R5A, PPP2R5C, PLD1, OPA1, PPP1R12B, NCAM1, PPARGC1A, PPARA, RNF150, SVIL, PIK3R1, SATB1, POPDC3, ACSS3, CTNNA3, NDUFS1,
FBXL17, DENND1B, TRMT9B, RNF144A, KATNAL1, ZYG11B, NR3C2, DNAAF9, SGCD, TMEM170B, CPEB3, TMX4, ASB11, DPY19L2, AGO4, HIPK3, VPS8, FRY, SMYD1, CCSER2, CIPC, ATP1B1, RAB9B, MPP7, LYRM7,
FASTKD1, PPP1CB, TMEM245, MGAT5, EPM2AIP1, PLCL1, SLC1A3, PKP2, TMEM67, XK, ARHGEF9, ABLIM1, RHOQ, RCOR3, HOMER1, ABHD18, KIAA0232, AKAP19, HSDL2, CHRM2, NIPSNAP2, FBXO3, NFIA, KIF21A, ADAM23,
APOOL, DPY19L2P1, PCCA, RAVER2, MTUS2, MRPS30, DMD, RBFOX1, SFMBT1, LNPEP, MPDZ, KIF1B, SLK, KLHL3, SGCB, LDLRAD4, MFN1, PPARGC1B, SAMD4A, VPS36, APPL1, MLIP, EXOC6B, MTSS1, PARM1,
RMDN1, ADAM1B, QRSL1, PDZRN3, YAF2, ZFP3, CORIN, AFAP1L1, CASQ2, SOS2, THSD4, PHF10, FAM217B, MTR, ATAD1, KIF13A, NUBPL, PALM2AKAP2, ZNF704, PIP5K1B, FSD2, GABRA4, RP11-849F2.7, PLCL2, FBXW7,
TECRL, CACNA1C, SFMBT2, RBM24, ENPP4, QKI, NCOA2, GPR155, CLCN4, TDRD3, SCN5A, KCNA4, MSI2, WWP1, B3GALNT1, RNF115, CAVIN4, AMD1P3, ETV1, COBL, FBXO40, KRABD2, PRKAR1A, LNX2, FASTKD2,
ZNF106, PGM5, LDB3, ERMP1, HERC3, EPM2A, KPNA4, ZNF41, EFHC2, PLN, CLK4, ARMC2, ARPIN, TSPAN12, ZNF780B, STRN, DSP, INSR, ACADSB, LPAR3, RASAL2, TCAIM, MAPDA, MYO18B, IDH3A,
PDZD2, PGR, ABCD3, CYP39A1, ATP5F1A, PPM1K, GPD1L, ZNF181, RNF180, ITSN2, ABCC9, KBTBD12, KLHL24, PPP1R3B, ALS2, OLFML2A, XPR1, BTBD1, SRL, RCAN2, KLHL31, HACD1, DYRK1A, B3GALT2, FGF9,
GFM1, TFDP2, VPS45, CAB39L, POPDC2, MTMR9, AFG1L, SLAIN2, LCLAT1, TBC1D8, PCGF5, PCBD2, ZC3H12C, SLC20A2, TOMM70, TMLHE, SAR1B, FHL2, EXOG, NLRC3, KANK1, SIPA1L2, ZMYND11, DUSP3, FEM1C,
CS, PTGR2, AGTPBP1, NPY6RP, NIBAN1, SPTBN1, MTARC2, OSBPL1A, TMEM38B, C8orf88, POPDC1, PRKN, MYOZ2, CBR4, FCHSD2, SLC25A36, STK33, PFKM, KLHL7, SORBS1, SLC25A27, SLC25A12, PALLD, PHACTR1, ADCY5,
EGLN1, ACACB, MDH1, GARNL3, CLPX, SLC25A46, USP28, TRIM55, LIN7A, N4BP2L2, TACC2, PPP1R9A, AMY2B, CPNE3, PROX1, POF1B, LMOD3, SOBP, ARHGAP5, PKIA, BZW2, DPP8, VPS13D, VLDLR, RALGPS1
